Organism: Homo sapiens
Source: ChEA3 tissue library, skin
Content: genes co-expressed with the factor in samples of this tissue

Co-expressed genes (300):
COTL1, FUS, HNRNPM, PSME3, CTC-281F24.5, RBM10, SAFB, SF1, ANP32B, NUCLEOLIN, TAF15, NCKAP5L, ZBTB12, ZNF618, DYNLL2, NCOA5, GTSE1, PTBP1, KHSRP, ZC3H18, SMARCD1, SPINDOC, NUP62, ILF3, LMNB1,
HNRNPA2B1, CHERP, PABPC4, EWSR1, CTXN1, PEG10, RAVER1, SAFB2, ELAVL1, NRGN, DBN1, PLAGL2, SEC14L1, MAST2, SF3B4, HNRNPAB, PCGF2, SRRT, NES, GNB1, LRFN3, ANKRD52, IGFBPL1, AP2B1, WDR82,
KPNB1, GLYR1, SRCAP, SF3A1, DLST, CCN1, BMERB1, UBE2I, MTCL1, ATP2A2, HCFC1, GNA12, CTD-2195M18.2, CTB-10G5.1, CCAR2, CTD-2017D15.1, E2F7, RP11-328J14.2, CARM1, HNRNPUL2, SETD1A, LRRC4B, GBX2, HPR, MCM6,
POM121C, AMZ1, WIZ, SPSB4, RP11-766H1.1, CNOT3, NSD2, ST6GALNAC5, SF3B2, ACTN1, MAP1S, SMARCB1, LLGL1, BCAR1, PLK1, DPYSL4, NOMO1, PRTG, HNRNPUP1, BTBD17, MBOAT7, SELENON, TENM3, EXTL3, POU3F4,
APC2, CELF3, SOX3, TCF3, TMEM151B, ALG1L12P, HMGN2P3, TYMS, KIFC1, DNMT1, GALNT2, TIMELESS, CNIH2, UBA1, MKI67, CALM3, NUP188, SMARCA4, KIF2C, IGDCC3, HNRNPUL2-BSCL2, MACROH2A2, PDAP1, GREB1L, GANAB,
PLEKHG2, CRB2, HDAC2, SUPT6H, DCAF7, DLG4, POU3F2, E2F3, TUBB, TSPYL4, PPRC1, PELP1, DPYSL5, SCRN1, U2AF2, NASP, CTB-50L17.10, ST3GAL3, NLGN2, EHD2, SCAF4, MARCHF4, KIRREL1, H2AX, RRS1,
ATXN2L, SSRP1, HNRNPD, PCMTD1P7, FAM171A2, PACS1, FGFRL1, SOX1, MTHFD1L, CTNND2, CUEDC1, ST8SIA2, TOX3, PRRC2A, POU2F2, WDR5, SEMA5B, TMEM121B, RHBDL3, PPM1G, PRPF19, MED1, ACIN1, PDIA3, SCRT1,
ZYX, RBM14, CTPS1, APLP1, NCAN, PRPF8, MDC1, CPNE4, HIRA, HNRNPUL1, MAT2A, SIRT3, RP11-216N14.5, RP11-424C20.2, KLHDC8A, PBX2, CRMP1, AC074141.1, EN2, DHX9, TAF6, RNF220, TACC3, BRPF3, CPSF7,
PRKCSH, PXDN, DNAJC11, PCDH8, RP11-364B14.3, DOT1L, LASP1, KCNC1, SZRD1, CASC3, FOXP4, PTMS, WBP11, ANKRD11, SYDE1, POLR2A, RNPS1, UHRF1, FIGNL2, ABL1, RANBP3, PCDHGA3, CBX1, NETO2, PRKACA,
PPP5C, KIF3C, YWHAH, RFX4, HNRNPA1, CENPO, CAVIN1, AFAP1, LRRC55, KIF4A, TPX2, CAMK2N2, STIL, MARCKSL1, NXPH1, BRSK2, YBX1, NACC1, MAP2K1, NUDC, EIF2AK4, SUPT5H, LAMC1, SNX18P13, PSPC1,
CYCSP55, IPO9, SLC16A3, MLLT1, SPRED2, MED16, TOP1, CDH2, IGF2BP2, SYNGAP1, PCBP1, CSNK1D, FAM168B, SF3A2, SYMPK, SNRNP200, HDGF, TPM4, VAV2, APLP2, RP11-170N16.2, KCNQ2, COL2A1, LRRC59, MED22,
POFUT2, CHST10, CDH4, RP11-1259L22.2, LMNB2, GNAI2, BRD2, DAP, MYH10, PGD, IRS1, NONO, CCDC177, USB1, SUPT16H, ANP32A, PALM2AKAP2, UNC119B, FUBP3, ILDR2, ATN1, EIF3C, CNTFR, UBTF, TRIM28

Transcription factor: CHAMP1 (chromosome alignment maintaining phosphoprotein 1)
